Organism: Homo sapiens
Source: miEAA, miRPathDB GO Biological process mature

microRNAs (2):
- hsa-miR-193b-3p
- hsa-miR-215-5p

microRNA set: meiotic chromosome segregation
